Organism: Homo sapiens
Source: Harmonizome dataset NURSA Protein Complexes
Set type: protein complex
Association: protein-protein complex associations by identification of protein in complex recovered using IP-MS
Measurement: protein complex by immuno-precipitation followed by mass spectrometry

Genes (325):
AAR2, ABCA13, ACTB, ACTC1, ACTL6A, AIP, ALYREF, ANAPC1, ANAPC2, ANAPC5, ANAPC7, ANLN, AP3S1, ARAF, ARFGAP2, ATXN10, BAG4, BCAS2, BUB1B, BUB3, C4B, CALML5, CBLL1, CCAR1, CCT2,
CCT3, CCT4, CCT5, CCT8, CD2BP2, CDC16, CDC20, CDC23, CDC27, CDC5L, CDK2, CENPE, CHERP, CHLSN, CLASP2, CPSF6, CPSF7, CSTA, DCD, DDIT4, DDX17, DDX19A, DDX21, DDX23, DDX39A,
DDX3X, DDX3Y, DDX42, DDX46, DDX5, DDX52, DHX15, DHX38, DHX9, DIAPH1, DIDO1, DNAH5, DNAJC8, DNM1L, DPF2, DSG1, DSP, EBNA1BP2, EEF1A1, EEF1A2, EFTUD2, EIF4A1, EIF4A2, EIF4A3, EIF6,
ELAVL1, EML4, EPM2A, EWSR1, EXOSC10, EXOSC6, EXOSC8, FEN1, FIP1L1, FNBP4, FUS, G3BP1, GATAD2A, GCN1, GPATCH11, GPN1, GTF2I, GTPBP4, H1-1, H1-10, H1-3, HCFC1, HDLBP, HECTD3, HLTF,
HNRNPA0, HNRNPA1, HNRNPA1L2, HNRNPA2B1, HNRNPA3, HNRNPAB, HNRNPD, HNRNPF, HNRNPH2, HNRNPH3, HNRNPK, HNRNPM, HNRNPR, HNRNPU, HNRNPUL1, HSP90AA1, HSP90AB1, HSPA1B, HSPA1L, HSPA5, HSPA6, HSPA8, HSPB1, IK, ILF2,
IPO8, KHDRBS1, KIF22, KIF23, KPNA1, LDHA, LIN54, LOC100130283, LUC7L2, MAD1L1, MAD2L1, MATR3, METTL14, METTL3, MFAP1, MKI67, MMAB, MRC1, MRE11, NACA, NAT10, NCBP1, NCOA5, NDRG1, NDRG3,
NELFB, NELFCD, NKRF, NOLC1, NONO, NPM1, NUCLEOLIN, NUDC, NUDT21, NUMA1, NUP153, NXF1, P3H1, PABPC1, PARP1, PAXBP1, PCBP1, PCBP2, PDCD6, PDCD6IP, PDS5A, PKP3, PLRG1, PNO1, POLDIP3,
POLR1E, PPP1CB, PPP1CC, PQBP1, PRDX6, PRP4K, PRPF19, PRPF3, PRPF31, PRPF4, PRPF40A, PRPF6, PRPF8, PSME3, PSPC1, PTBP1, PUF60, RACGAP1, RAD50, RANGAP1, RAVER1, RBM10, RBM14, RBM15, RBM17,
RBM25, RBM39, RBM42, RBM6, RBMX, RBMX2, RBMXL1, RFC1, RFC2, RFC4, RFC5, RIF1, RNH1, RNPS1, RPA1, RPA2, RPL10, RPL10A, RPL11, RPL13, RPL13A, RPL14, RPL15, RPL17P39, RPL18,
RPL19, RPL21, RPL23A, RPL24, RPL29, RPL3, RPL3L, RPL4, RPL5, RPL6, RPL7, RPL7A, RPL8, RPL9, RPLP0, RPS2, RPS27A, RPS3, RPS3A, RPS4X, RPS4Y1, RPS5, RPS6, RPS7, RPS8,
RPS9, RSRC1, RUVBL1, RUVBL2, SART1, SEPTIN6, SERBP1, SF1, SF3A1, SF3A2, SF3A3, SF3B1, SF3B2, SF3B3, SF3B4, SFPQ, SFSWAP, SHC1, SMC1A, SMNDC1, SMU1, SNRNP200, SNRNP27, SNRNP40, SNRNP70,
SNRPA, SNRPA1, SNRPB2, SNRPC, SNRPD1, SNRPN, SP1, SRPK1, SRRM1, SRSF1, SRSF2, SRSF3, SRSF7, STEEP1, SULT1A3, TAF15, TAGLN3, TARDBP, TCOF1, TFIP11, TOP2A, TOP2B, TPX2, TRIP13, TUBA1B,
TUBA1C, TUBA3E, TUBB, TUBB2A, TUBB4B, TUBB6, U2AF1, U2AF2, U2SURP, UBA52, UBE2K, UBE2Z, USP39, VIM, VIRMA, WDR5, WDR82, WRNIP1, WTAP, YBX1, YLPM1, YWHAE, ZC3H13, ZC3HAV1, ZGPAT

Gene list: BL4891 (CDC20)
